GO term: positive regulation of T cell apoptotic process
Species: Macaca mulatta
Database: Gene Ontology annotations
Description: Any process that activates or increases the frequency, rate or extent of T cell death by apoptotic process.
Identifier: GO:0070234
Synonyms: positive regulation of programmed cell death of T cells by apoptosis; positive regulation of T lymphocyte apoptosis; positive regulation of T-cell apoptosis; positive regulation of T-lymphocyte apoptosis; up regulation of T cell apoptosis; up-regulation of T cell apoptosis
Parent terms: is a positive regulation of lymphocyte apoptotic process; is a regulation of T cell apoptotic process
Regulates: positively regulates T cell apoptotic process
Child terms with annotated genes: positive regulation of thymocyte apoptotic process (2); positive regulation of activated CD8-positive, alpha-beta T cell apoptotic process (1)
Aspect: biological process
Evidence codes: IEA electronic annotation

Genes annotated directly: involved in, IEA (4):
- IDO1 (indoleamine 2,3-dioxygenase 1)
- PRELID1 (PRELI domain containing 1)
- CCL5 (C-C motif chemokine ligand 5)
- PERP (p53 apoptosis effector related to PMP22)

Further genes annotated to more specific terms (3):
ZC3H8, CD274, TP53
